# viral RNA genome packaging

Organism: Bos taurus
Source: Gene Ontology annotations
Aspect: biological process
Evidence codes: IEA electronic annotation

The packaging of viral RNA (single-stranded or double-stranded) into a nucleocapsid.

Genes annotated directly (1):
- DDX6 (DEAD-box helicase 6): involved in, IEA

Identifier: GO:0019074
Parent terms: is a viral genome packaging
